Transcription factor: ZNF80 (zinc finger protein 80)
Species: Homo sapiens
Database: ChEA3 tissue library, lymphatic
Content: genes co-expressed with the factor in samples of this tissue

Co-expressed genes (300):
ADAT1 CLUHP3 RP11-274B21.2 TPRG1 MICE FAM231D BET1L IDS AC245100.1 AC241585.1 BTG1P1 STK4 NBPF12 RP11-384K6.6 MATN1 RRN3P1 CTD-2575K13.6 ZCCHC18 GARIN4 RP11-763B22.3 RRN3P2 U82670.9 RCAN3 TMEM191A LRRC37B
HLA-L R3HDM2 ZSWIM8 C10orf143 RP11-495P10.10 LASP1NB TMEM191C NT5C1B AGAP5 RFPL3S TMF1 SLC68A1 RP11-574K11.31 AGAP4 CHST12 ZFP90 RNF166 SDHAP1 TTC4P1 LINC01347 RP11-108M9.5 RP11-345P4.6 RP11-231C14.6 POLR1HASP TMC3
ARIH2 RPL23AP1 ERVK3-1 RP11-295P9.13 NRN1L AP000347.2 NBPF11 AF011889.5 TRGV2 FAM53C ZNF529 WHAMMP3 RP11-177B4.1 DFFBP1 CCDC180 AC005154.7 SUGT1P3 CICP4 ADCY10P1 CROCCP2 AC010547.9 AP4B1 KLRA1P DET1 SLX1B
RPL23AP87 CH17-472G23.2 C2orf92 RP1-172H20.4 SH3BP1 RPL23AP34 INCA1 ZC3H6 CCDC192 TAF1 AC007875.2 GRIFIN USP3 AGAP2 PFN1P6 PDPR TAB3 CCDC200 RP11-894J14.5 RP11-353N4.5 BEND3P3 RP11-419C5.2 ANKRD20A5P SPOPL RP11-1070B7.1
ADAM20P1 ZNF705EP ZNF23 MNT RP11-50E11.2 BTNL10P ZNF831 HOXB2 ZNF761 EAF1 TPTE2P2 PDXDC2P GFOD3P ALKBH6 AGAP14P RP11-244E17.1 RP11-504P24.3 GTF2IP7 TMEM191B LRRC37BP1 XXBAC-BPG32J3.20 CROCCP3 CD27 PZP2P PPP1R2P1
LINC00674 ZNF267 VPS37B SULT1A2 RP1-283E3.4 AMMECR1L SRP54-AS1 PIGL INSL6 RP11-74M13.5 AC000095.12 RP11-403I13.4 RP11-274B21.13 RP11-484L7.1 RAB3A NBPF26 TRBV7-9 RNF103 TMEM260 GPS2 RP11-403I13.9 CICP16 CSPG4P10 RP11-55J15.2 TZMP1
RP11-141C7.2 LRRC37A MFSD11 YPEL3 AC004381.8 FER1L5 NPPA ALX3 SEPTIN14P19 PDPK2P ZNF345 RP13-726E6.2 GAPDHS OR2A1 RP11-84A14.6 NBPF8 BAHD1 PKD2L2 HCG27 AC007272.3 OR5BK1P RP11-465B22.3 RP11-23J9.7 ACSL6 SEC22B
TP53TG3D CCDC196 HAPSTR1 FAM86B3P XXBAC-BPG181B23.6 AGAP10P RP11-458D21.5 CHTOP UBE2L4 RP11-266K4.1 DENND6A ERVMER34-1 CYP4F25P AC010980.2 RP11-949J7.8 PPP1R2 RP11-69H7.2 STRIP1 RP11-23J9.6 TRGV3 DCP1A GPR79P RP11-113C12.4 E2F4 TMEM102
RP3-465N24.5 ZNF525 C16orf82 AC016582.2 BMS1P4 MRPS31P5 RP11-206L10.2 SERGEF CR848007.2 BANP RP11-723O4.3 RAB28P5 RBBP4P2 PRSS51 RP11-113D6.10 CTD-2666L21.1 ABCB1 XX-FW81066F1.2 ADRB3 FBXO24 INHCAP ABHD16A RPS21P4 PKD1L3 VMA12
AC009120.3 ASCL5 TMEM62 AC213203.1 RP11-6L6.2 AC093642.5 DCAF8L2 ZNF550 RP11-43F13.1 SLC30A5 RP11-505K9.4 LRRC7 PFN1P3 CDRT15 ZNF383 PTMAP4 AP000347.4 GTF2IP12 DDN GFER RP11-104G3.2 RP11-553K23.2 RP13-210D15.9 FAM110A TBC1D14
RNASE2 MOSMO RP11-756A22.7 TAOK1 TRGV1 FAM91A3P OR2C3 RNY4P13 PDZK1P1 RP11-402G3.3 MRPL35P3 CSPG4P5 TRGV4 CST13P RP11-250H24.2 TMEM231 NXPE3 COQ10A ARAP2 RP11-382B18.5 PRM2 RP11-1280N14.3 TTBK2 RP11-453E17.3 RP11-213G2.1
CXorf51B GOLGA2P11 CCDC150P1 IFNAR2 RP11-236F9.2 PPP1R9B PARGP1 PDPK1 LRRC8B GLUD1P2 TUBA3C KIAA0040 ANKRD18CP TIMM23B TAC4 UBXN8 ATG9B AC025263.3 RP5-937E21.8 SCAND2P BP-2171C21.2 PIGBOS1 SLX4 OR2A9P EOLA2
